Siganus guttatus: curated Gene Ontology annotations
Source: UniProt-GOA
Evidence codes: ISS sequence or structural similarity

mRNA stabilization (biological process, GO:0048255)
- B8YGD9 (Glucagon / GIP / secretin / VIP family domain-containing protein): involved in, ISS

prolactin secretion (biological process, GO:0070459)
- B8YGD9: involved in, ISS
